HIV-1 O_ANT70: curated Gene Ontology annotations
Source: UniProt-GOA
Evidence codes: ISS sequence or structural similarity

host cell plasma membrane (cellular component, GO:0020002)
- env (Envelope glycoprotein gp160): located in, ISS
- gag (Gag polyprotein): located in, ISS

virion membrane (cellular component, GO:0055036)
- gag: located in, ISS

clathrin-dependent endocytosis of virus by host cell (biological process, GO:0075512)
- env: involved in, ISS

fusion of virus membrane with host plasma membrane (biological process, GO:0019064)
- env: involved in, ISS

viral protein processing (biological process, GO:0019082)
- env: involved in, ISS

virion attachment to host cell (biological process, GO:0019062)
- env: involved in, ISS
